# RUNX2 (RUNX family transcription factor 2)

Organism: Homo sapiens
Source: ChEA3 tissue library, retina
Content: genes co-expressed with the factor in samples of this tissue

Co-expressed genes (299):
LPCAT2, NRP1, CDC42EP3, VEGFC, DCBLD1, MMP2, SIX1, HTATSF1P2, STK17B, MYOF, VCL, CCDC190, FAM114A1, SYNC, CCBE1, INHBA, TMEM255B, GLIS1, MSRB3, ITGB1, TRAM2, DYSF, PRR16, SFRP1, PRSS23,
KCNK2, UCN2, KCNIP3, CALHM2, ITGA5, SEC24D, NEXN, CAV1, ANTXR2, IFNA1, SLC26A4, TPM4, PSMD4P1, GCNT1, GLIPR1, IFNWP19, PCDHGA11, VCAN, SPOCK1, UGDH, TGFB1I1, CMKLR2, RSU1, FAP, AXL,
ALG1L6P, CSPG4, GBP3, CSF1, FAM20C, KLHL5, CAPN2, BNC2, ATP8B1, GJD3, PCED1B, ELK3, EMP3, HTR1D, GBP1, DAB2, SYNJ2, CREB3L1, EHD2, LIMS1, NKX3-2, SH3BP4, STEAP3, CBR3, ARTN,
UBA7, ADGRL4, CFAP45, ZCCHC24, TNFRSF11A, DOK1, FOXS1, SH3RF1, FN1, LMO7, PML, CLMP, BAG3, RARG, RPS6KA2, CREB3L2, OLFML2A, NMI, STC2, ERLIN1, C12orf75, ARHGAP18, ANO10, PDLIM7, PLPP4,
TICAM2, LGALS1, FAM86DP, RP11-100G15.7, GDF6, WNT5B, FOXD1, MLPH, TMOD3, ADAM12, ANXA2, FOXC2, ALCAM, ZNF703, RP11-686D22.3, RP11-550F7.1, CGB8, TLR4, DLG1, MEMO1P1, CAVIN1, S100A16, AHRR, FRMD6, SUSD5,
SHOX2, GAS6, NAV1, PDCD1LG2, DNMBP, TM4SF1, TMEM171, FHL3, AC234582.2, TLN1, POGLUT3, CBLN3, IKBKE, TAX1BP3, ENTPD7, ADAMTSL1, ADAMTS12, FLOT1, HEXIM1, FTH1P15, BANK1, EDEM1, HSF2BP, LMNA, ECM1,
RHBDF1, TNS2, EIF2AK4, PCNPP3, DLC1, MYLK2, ATP10A, PAPSS2, LAMC1, LRRC8E, TRIOBP, CCR7, ARHGAP22, PLK2, TAGLN2, TP53, RGS4, KRT81, BMAL2, GALNT16, FHL2, AK5, SIX4, GREM1, PYROXD2,
C1QTNF2, AC098614.2, REEP3, GLT8D2, RIN1, PCDHGC5, AMIGO2, RP13-128O4.3, ATP10D, PTPN22, TRIM8, MYLK, SELPLG, PHLDA2, TWIST2, RRBP1, ASAP2, MTMR11, SRPX2, LRP12, KCTD4, FHOD1, NR2F2, SRPX, VEPH1,
ITGB5, TNFRSF10D, TPM1, ABC13-48559800H2.1, IGFBP7, RAB27B, PDLIM1P4, MEGF6, ADRA1B, CYP2F2P, RP11-10K17.3, TPM2, SPOCD1, VIM, GNAI2, TRBV12-4, ACTN4, PARVA, CPA3, ARPC5, FAH, NIBAN2, STK17A, RP11-761N21.2, FBN1,
RP11-989E6.13, CHST3, MAMSTR, CASP1, NT5C1B, TOR4A, WNT10B, RP11-373E16.1, CFL1, IFNE, NR2F1, CKLF-CMTM1, PLCB3, CCDC9B, PIP4K2A, SEC23IP, VAMP5, GOLGA8G, SLC22A4, RHOA, CD44, RHOJ, NGF, SLC9A7P1, ALX1,
STAT6, SSH1, RASA3, MTX1LP, ERCC6, HTR7P1, DSTN, ACTB, PALM2AKAP2, FKBP9, SLC20A1, S100A3, BAX, KCNN4, ARSJ, FXYD5, LAMP1, LIMA1, PXDN, PMS2P10, NMT2, NRGN, NT5E, FOSL1, MBNL1,
SWAP70, SLC29A1, SPRED3, VPS26A, TNFRSF1A, ARL4C, RP11-564P9.1, ETHE1, CITED2, AGTR1, KCTD10, QSOX1, KLF2, CTXN1, TRIM16, MMP14, CCDC71L, ACTR2, GLTP, DOCK1, FLNA, TWIST1, CTB-60B18.15, DCBLD2
